Organism: Homo sapiens
Source: miEAA, HMDD precursor

microRNAs (4):
- hsa-mir-214
- hsa-mir-574
- hsa-mir-199b
- hsa-mir-125a

microRNA set: Head And Neck Adenoid Cystic Carcinoma
